sperm head
Homo sapiens, Gene Ontology annotations

The part of the late spermatid or spermatozoon that contains the nucleus and acrosome.

Identifier: GO:0061827
Parent terms: is a cellular anatomical structure
Child terms with annotated genes: concave side of sperm head (1); sperm head plasma membrane (6)
Aspect: cellular component
Evidence codes: IBA biological aspect of ancestor; IDA direct assay; IEA electronic annotation; IMP mutant phenotype

Genes annotated directly (13):
- ACTL9 (actin like 9): located in, IDA PMID:33626338
- ALDOA (aldolase, fructose-bisphosphate A): located in, IDA PMID:23355646
- CAPZA3 (capping actin protein of muscle Z-line subunit alpha 3): located in, IEA
- CST11 (cystatin 11): is active in, IBA | located in, IDA PMID:12072414
- CYLC1 (cylicin 1): located in, IMP PMID:38013430; IMP PMID:38573307
- DEFB132 (defensin beta 132): located in, IDA PMID:18343807
- DNAJB1 (DnaJ heat shock protein family (Hsp40) member B1): located in, IEA
- PCDH11Y (protocadherin 11 Y-linked): located in, IDA PMID:28241900
- PLCZ1 (phospholipase C zeta 1): located in, IMP PMID:26721930
- SCAPER (S-phase cyclin A associated protein in the ER): located in, IEA
- TACR1 (tachykinin receptor 1): located in, IDA PMID:17437961
- TACR2 (tachykinin receptor 2): located in, IDA PMID:17437961
- WBP2NL (WBP2 N-terminal like): located in, IDA PMID:26116451

Genes annotated directly: is active in, IEA (4):
PMFBP1, GARIN4, GARIN3, EPPIN

Further genes annotated to more specific terms (7):
ADAM20 ADAM21 ADAM29 ADAM30 DDX6 OPN4 RHO
